ribonucleoprotein complex biogenesis
Arabidopsis thaliana, Gene Ontology annotations

A cellular process that results in the biosynthesis of constituent macromolecules, assembly, and arrangement of constituent parts of a complex containing RNA and proteins. Includes the biosynthesis of the constituent RNA and protein molecules, and those macromolecular modifications that are involved in synthesis or assembly of the ribonucleoprotein complex.

Identifier: GO:0022613
Synonyms: ribonucleoprotein complex biogenesis and assembly; RNA-protein complex biogenesis
Parent terms: is a cellular component biogenesis
Child terms with annotated genes: protein-RNA complex assembly (139); ribosome biogenesis (343); ribosomal large subunit biogenesis (79); ribosomal small subunit biogenesis (77)
Aspect: biological process
Further genes annotated only to more specific terms: 445
Evidence codes: IEA electronic annotation

Genes annotated directly (1):
- NAF1 (nuclear assembly factor 1): involved in, IEA
